Transcription factor: ZNF624 (zinc finger protein 624)
Species: Homo sapiens
Database: ChEA3 tissue library, all tissues
Content: genes co-expressed with the factor in samples of this tissue

Co-expressed genes (300):
RP11-397G17.1, DPYSL2, SOX11, RASGEF1B, PTBP2, PDE1A, GRPEL2, AP006285.1, AP006285.2, PHYHIPL, ZRSR2P1, RALGAPA1P1, SOX4, FAM171B, RP11-646I6.3, TMEM132B, CDKL4, KIFAP3, POU5F2, TMEM169, PCDHGA8, IPO7P2, PTPRZ1, PROKR2, C3orf70,
PLAAT1, CEACAM22P, ZNF286A, SOX6, RIC3, RP11-113D6.10, JAKMIP2, THADA, RC3H1, ETNK1, FAM76A, PDE6A, TIA1, TXNDC16, ANKRD12, MIR1915HG, AL365202.1, RP5-961K14.2, TCF23, NXNL2, MRPL42, ZNF250, SS18L1, RP11-33B1.1, ZNF286B,
AKR1B15, THAP2, ZNF557, RP11-307A17.2, KRT19P2, FAM227B, ZNF772, BCL11A, UGGT2, SUGT1, MLLT11, POLK, INSL6, AC005176.2, OLA1P3, RP11-157L3.11, CFAP69, RAB3IP, ZNF43, TP53BP1, TMC2, PABPC1P11, CCDC158, RP11-460E7.8, ARHGAP28,
PCDHB2, VENTXP4, PARP16, FZD3, CTD-2554C21.2, PPIP5K2, GRK4, DNAJC18, IZUMO2, ZNF674, ZNF714, ZFP14, FGF13, GPR137C, TMTC4, PCDHA9, OR7D2, TMEM33, EPHA4, SPATA6L, PCDHB1, GVQW1, RP1-76C18.1, ZNF512, POLI,
RP5-1063M23.3, AC008565.1, RP11-484L7.2, MBD5, ST18, RP11-490K7.4, COX11, RP1-34L19.1, TEX9, GUSBP3, TBCK, TUBA1A, SRGAP3, RP11-455G16.1, RARS2, MSL3B, LRRC37A13P, PSPHP1, AMN1, UBE2Q2P2, RP11-116B19.2, AC013439.4, SKP1, DNAJC16, ZKSCAN3,
ZNF100, CATSPERB, DYNC1I2, RP11-266L9.1, TMEM263, AC007326.9, ZSCAN23, N4BP2L2, INGX, ZNF791, ZNF585A, ASB3, GRIA1, CATSPERG, TRMT10B, TMEM106B, RP11-153M7.3, CHRM5, TMEM213, RGS17, AC010886.2, PABIR3, NDE1P2, TAS2R4, TULP4,
FAM9C, AC156455.2, TSPAN6, USP26, ATRX, ZNF430, PAAF1, FXYD6, PTGDR2, PTEN, NYAP2, RO60, EPHA5, C6orf62, ZNF665, ACOXL, NCMAP, SLC30A2, BTF3L4, CALM2, CNOT7, ODAPH, LCOR, ZNF564, LDHAL6CP,
AC012454.4, ASPA, C2orf92, INTS4P2, LHFPL5, GALK2, ZNF555, ADGRB3, CIBAR1P2, ESRRG, PRR4, RP11-44F14.1, HNRNPH1, IL18R1, LGSN, RP11-589F5.4, HCAR1, GDPD1, YWHAQP5, TRAPPC2, ZNF605, RP11-568K15.1, SNX27, RP11-124L9.1, C18orf32,
ARRDC3, WSB1, EIF4EP3, DDX50P1, ZSCAN30, SLC30A9, SRGAP2B, PGAP1, ARID2, WTAP, ACER1, PAK5, ACVR2A, STRC, CHRNB4, FAM227A, MAPK10, CFL1P1, CTD-2521M24.4, EFCAB5, MRFAP1L1, DISP2, DPY19L1P1, AC016712.1, ATP6V1A,
HTN1, PXYLP1, DNAJC24, TAF1L, MORF4L1, SLC26A8, TMEM170A, RP11-619A10.1, TANGO6, ABCB9, ZC2HC1A, ZNF471, MARCHF6, KLHL28, FOXL2NB, ABI2, GTF2IRD2, BTF3L4P2, RP11-1415C14.4, CYB5R5, RP11-597G23.1, PRUNE1P1, COQ3, ZNF595, NPHS1,
CNEP1R1, SRP9, PNLIPP1, RP11-159H10.1, LCLAT1, MYCBPAP, CCNL2P1, KCNV1, SLC14A2, MSMO1, TTC3, MDS2, GTF2IP7, PKD1L2, TMEM105, VWA7, ZNF577, CFAP92, PFN2, MEIS1, KCNH8, CTC-559E9.6, SAMD8, ZNF793, RP11-651P23.2,
ZNF285, CRMP1, ZFR2, CFAP97D1, ZNF91, RP1-144F13.4, MTBP, ANKRD36, SGCE, EIF5AP2, DRC9, RPGRIP1L, ZNF382, POLR2J2, ZNF527, ZNF713, MAP1B, SHISA2, TIGD1, AASDHPPT, PRLHR, POC1B, RP11-444E17.6, IFIT6P, NDST3
